Organism: Homo sapiens
Source: Probes & Drugs

Targets (13):
- GSK3A (glycogen synthase kinase 3 alpha): inhibitor; biochemical pActivity 5.92
- STK4 (serine/threonine kinase 4): inhibitor; biochemical pActivity 5.66
- DYNC1LI1 (dynein cytoplasmic 1 light intermediate chain 1): inhibitor; biochemical pActivity 5.92
- TAOK1 (TAO kinase 1): inhibitor; biochemical pActivity 6.07
- TAOK3 (TAO kinase 3): inhibitor; biochemical pActivity 5.93
- MAP2K1 (mitogen-activated protein kinase kinase 1): inhibitor; biochemical pActivity 5.66
- IRAK4 (interleukin 1 receptor associated kinase 4): inhibitor; biochemical pActivity 5.7
- TUBB6 (tubulin beta 6 class V): inhibitor; biochemical pActivity 5.78
- TNK2 (tyrosine kinase non receptor 2): inhibitor; biochemical pActivity 5.93
- WEE1 (WEE1 G2 checkpoint kinase): inhibitor; biochemical pActivity 5.72
- STK3 (serine/threonine kinase 3): inhibitor; biochemical pActivity 5.79
- MAP3K2 (mitogen-activated protein kinase kinase kinase 2): inhibitor; biochemical pActivity 5.86
- GSK3B (glycogen synthase kinase 3 beta): inhibitor; biochemical pActivity 5.82

Compound: RO0281498-000
